Organism: Homo sapiens
Source: Harmonizome dataset GO Biological Process Annotations 2015
Set type: biological process

Genes (24):
AANAT, CREBBP, EP300, KAT2B, MAP6D1, METAP1, METAP1D, METAP2, NAA10, NAA11, NAA15, NAA16, NAA20, NAA30, NAA50, NAA60, NAT16, NMT1, NMT2, NTMT1, NTMT2, PDF, PPM1A, PPM1B

Gene list: n-terminal protein amino acid modification
The alteration of the N-terminal amino acid residue in a protein. (Gene Ontology, GO_0031365)
Link: http://amigo.geneontology.org/amigo/term/GO:0031365
